Organism: Macaca mulatta
Source: Gene Ontology annotations
Aspect: biological process
Evidence codes: IEA electronic annotation

Genes annotated directly (1):
- KDM2B (lysine demethylase 2B): involved in, IEA

GO term: initiation of neural tube closure
The process in which closure points are established at multiple points and along the neural rostrocaudal axis.
Identifier: GO:0021993
Parent terms: is a morphogenesis of an epithelium; is a embryonic morphogenesis; part of neural tube closure
